ATP transmembrane transporter activity (GO:0005347)
Caenorhabditis elegans, WormEnrichr library GO Molecular Function 2018

Set type: genes annotated to a Gene Ontology molecular function

Genes (9):
ant-1.1, ant-1.2, ant-1.3, ant-1.4, C47E12.2, F17E5.2, F25B4.7, F55A11.4, R07E3.4
